GO term: dipeptide transmembrane transporter activity
Species: Canis lupus familiaris
Database: Gene Ontology annotations
Description: Enables the transfer of a dipeptide from one side of a membrane to the other. A dipeptide is a combination of two amino acids linked together by a peptide (-CO-NH-) bond.
Identifier: GO:0071916
Parent terms: is a oligopeptide transmembrane transporter activity
Aspect: molecular function
Evidence codes: IBA biological aspect of ancestor; IEA electronic annotation; ISA sequence alignment; ISS sequence or structural similarity

Genes annotated directly (2):
- SLC15A1 (solute carrier family 15 member 1): enables, IBA; IEA; ISA; ISS
- SLC15A2 (solute carrier family 15 member 2): enables, IBA; IEA
